Curated Gene Ontology annotations of one organism
Evidence codes: ISS sequence or structural similarity

glycerol metabolic process (biological process, GO:0006071)
- glpK (Glycerol kinase): involved in, ISS

glycerol kinase activity (molecular function, GO:0004370)
- glpK: enables, ISS

protein homodimerization activity (molecular function, GO:0042803)
- hemF (Oxygen-dependent coproporphyrinogen-III oxidase): enables, ISS

Organism: Francisella tularensis subsp. holarctica OSU18
